# GO0035641 locomotory exploration behavior

Organism: Mus musculus
Source: miEAA, miRWalk GO mature

microRNAs (7):
mmu-miR-145a-5p, mmu-miR-9-5p, mmu-miR-7b-5p, mmu-miR-143-3p, mmu-miR-324-3p, mmu-miR-758-3p, mmu-miR-24-3p
